Factor XII activation
Mus musculus, Gene Ontology annotations

Any process that activates Factor XII (Hageman factor). Factor XII is a protein synthesized by the liver that circulates in an inactive form until it encounters collagen or basement membrane or activated platelets (as occurs at the site of endothelial injury). Factor XII then undergoes a conformational change (becoming factor XIIa), exposing an active serine center that can subsequently cleave protein substrates and activate a variety of mediator systems. Factor XII is a participant in the clotting cascade as well as the kinin cascade.

Identifier: GO:0002542
Synonyms: Hageman factor activation
Parent terms: is a regulation of acute inflammatory response; is a positive regulation of protein processing; part of plasma kallikrein-kinin cascade
Regulates: positively regulates activation of plasma proteins involved in acute inflammatory response
Aspect: biological process
Evidence codes: IEA electronic annotation; ISO sequence orthology

Genes annotated directly (2):
- F12 (coagulation factor XII (Hageman factor)): involved in, IEA; ISO
- Hpse (heparanase): involved in, ISO
